Phenotype: protein transport variant
Species: Caenorhabditis elegans
Database: WormBase phenotype annotations
Description: Any variation in the processes that modulate the frequency, rate or extent of the directed movement of a protein into, out of, within or between cells by means of some external agent such as a transporter or pore compared to control.
Identifier: WBPhenotype:0001864
Parent terms: is a protein metabolism variant; is a membrane trafficking variant

Genes whose perturbation gives this phenotype (25):
- vha-13 (V-type proton ATPase catalytic subunit A): (RNAi) WBPaper00038456
- sar-1 (Small COPII coat GTPase SAR1): (RNAi) WBPaper00038456
- snap-29 (Soluble NSF attachment protein 29): (RNAi) WBPaper00038456
- vha-1 (V-type proton ATPase 16 kDa proteolipid subunit c 1): (RNAi) WBPaper00038456
- unc-26 (Synaptojanin): (allele) WBPaper00004275
- vha-2 (V-type proton ATPase 16 kDa proteolipid subunit c 3): (RNAi) WBPaper00038456
- vha-19 (V-type proton ATPase subunit S1): (RNAi) WBPaper00038456
- icd-2 (Nascent polypeptide-associated complex subunit alpha): (RNAi) WBPaper00046643
- copb-2 (putative coatomer subunit beta'): (RNAi) WBPaper00038456
- K12C11.1 (Peptidase M24 domain-containing protein;Xaa-Pro dipeptidase): (allele) WBPaper00035491
- vha-9 (putative V-type proton ATPase subunit F): (RNAi) WBPaper00038456
- rab-5 (small monomeric GTPase): (RNAi) WBPaper00050047
- hid-1 (Protein HID1): (allele) WBPaper00038420
- vps-34 (Phosphatidylinositol 3-kinase catalytic subunit type 3): (allele) WBPaper00050047
- ani-1 (Anillin-like protein 1): (RNAi) WBPaper00038098
- copz-1 (putative coatomer subunit zeta): (RNAi) WBPaper00038456
- ani-2 (Anillin-like protein 2): (RNAi) WBPaper00038098
- vha-4 (V-type proton ATPase 21 kDa proteolipid subunit c''): (RNAi) WBPaper00038456
- smo-1 (Small ubiquitin-related modifier): (allele) WBPaper00035491
- sec-24.1 (Protein transport protein Sec24C): (RNAi) WBPaper00038456
- sec-23 (Protein transport protein SEC23): (RNAi) WBPaper00038456
- chc-1 (putative clathrin heavy chain 1): (RNAi) WBPaper00038456
- copg-1 (Coatomer subunit gamma;putative coatomer subunit gamma): (RNAi) WBPaper00038456
- icd-1 (Transcription factor BTF3 homolog): (RNAi) WBPaper00046643
- copb-1 (Coatomer subunit beta): (RNAi) WBPaper00038456
